Organism: Macaca mulatta
Source: Gene Ontology annotations
Aspect: biological process
Evidence codes: IEA electronic annotation

Genes annotated directly (3):
- MTA1 (metastasis associated 1): involved in, IEA
- RBX1 (ring-box 1): involved in, IEA
- LRRK2 (leucine rich repeat kinase 2): involved in, IEA

GO term: positive regulation of protein autoubiquitination
Any process that activates or increases the frequency, rate or extent of protein autoubiquitination.
Identifier: GO:1902499
Synonyms: positive regulation of protein auto-ubiquitination; positive regulation of protein auto-ubiquitinylation; positive regulation of protein autoubiquitinylation; positive regulation of protein self-ubiquitination; positive regulation of protein self-ubiquitinylation; up regulation of protein auto-ubiquitination
Parent terms: is a positive regulation of protein ubiquitination; is a regulation of protein autoubiquitination
Regulates: positively regulates protein autoubiquitination
